# zinc ion binding

Organism: Candidozyma auris
Source: Gene Ontology annotations
Aspect: molecular function
Evidence codes: IEA electronic annotation

Binding to a zinc ion (Zn).

Genes annotated directly: enables, IEA (419):
CJI97_003658, CJI97_003347, CJI97_000806, MET6, CJI97_001007, B9J08_005409, B9J08_003171, CJI97_000072, CJI97_001249, B9J08_003712, B9J08_004861, CJI97_003532, CJI97_001611, B9J08_001720, CJI97_000447, CJI97_001499, CJI97_000794, CJI97_001770, B9J08_000793, B9J08_005233, CJI97_004328, CJI97_001999, CJI97_002925, B9J08_002197, CJI97_001657,
CJI97_004031, CJI97_000967, B9J08_005477, CJI97_002074, B9J08_002324, CJI97_002431, CJI97_005191, CJI97_004665, CJI97_002319, CJI97_005355, CJI97_003522, B9J08_003862, B9J08_002891, CJI97_004591, B9J08_004121, TAC1a, CJI97_004522, TAC1b, B9J08_003479, B9J08_002868, B9J08_000794, B9J08_005229, CJI97_004248, CJI97_005401, CJI97_004557,
B9J08_001495, CJI97_002120, CJI97_004484, CJI97_004122, B9J08_001367, B9J08_002170, B9J08_003267, CJI97_001565, CJI97_000451, B9J08_000348, CJI97_004706, CJI97_003764, B9J08_002736, CJI97_001320, CJI97_005521, CJI97_002680, B9J08_004526, CJI97_002022, B9J08_002571, B9J08_000442, B9J08_003614, CJI97_002448, CJI97_004720, CJI97_001715, CJI97_000689,
CJI97_004224, B9J08_002476, CJI97_000196, B9J08_002529, B9J08_002533, CJI97_003537, CJI97_002575, B9J08_000206, CJI97_003608, B9J08_002392, CJI97_001550, B9J08_002913, B9J08_003115, CJI97_003215, B9J08_001107, CJI97_003394, CJI97_001539, CJI97_005560, CJI97_000592, B9J08_001371, CJI97_002987, CJI97_000792, CJI97_004639, CJI97_003636, CJI97_003447,
B9J08_000710, CJI97_003553, B9J08_000356, CJI97_001361, B9J08_001789, B9J08_002233, B9J08_003407, CJI97_005139, B9J08_005155, CJI97_005315, B9J08_005496, CJI97_005111, B9J08_000902, B9J08_001920, CJI97_001068, CJI97_001024, CJI97_001189, CJI97_005459, B9J08_001067, CJI97_003727, B9J08_001770, B9J08_002524, MRR1c, CJI97_003687, B9J08_003458,
CJI97_004340, CJI97_001321, B9J08_002628, CJI97_001275, B9J08_002748, CJI97_000348, B9J08_000096, CJI97_002909, CJI97_000256, CJI97_002877, CJI97_003556, CJI97_001856, B9J08_001562, CJI97_004184, B9J08_000967, B9J08_003992, B9J08_001134, B9J08_002769, CJI97_003879, CJI97_000271, B9J08_001329, CJI97_002789, CJI97_004628, B9J08_000769, CJI97_002991,
CJI97_001614, CJI97_000920, CJI97_001972, B9J08_001524, B9J08_004051, CJI97_002710, B9J08_002057, B9J08_003402, CJI97_004394, B9J08_001620, B9J08_000363, B9J08_000023, B9J08_004355, CJI97_001781, B9J08_002279, B9J08_000602, MRR1b, CJI97_002896, CJI97_001510, CJI97_001303, CJI97_004577, CJI97_002842, CJI97_001992, CJI97_003376, CJI97_002378,
CJI97_004957, CJI97_002032, CJI97_000101, CJI97_003397, B9J08_002369, B9J08_001717, B9J08_004402, CJI97_000891, CJI97_001435, CJI97_001523, CJI97_000749, B9J08_002673, B9J08_002238, B9J08_000414, CJI97_005469, CJI97_001080, CJI97_001472, B9J08_002217, CJI97_003093, CJI97_002327, CJI97_000957, CJI97_004926, CJI97_004590, CJI97_002579, CJI97_002929,
CJI97_002078, B9J08_005107, CJI97_005480, CJI97_000986, B9J08_005438, CJI97_004898, CJI97_000442, B9J08_002674, CJI97_004365, CJI97_002424, CJI97_001221, B9J08_000988, CJI97_004830, CJI97_002381, CJI97_001884, CJI97_000030, B9J08_001096, FBA1, B9J08_000255, CJI97_001592, CJI97_002681, CJI97_003482, CJI97_005203, B9J08_002428, B9J08_000805,
CJI97_004073, CJI97_000136, B9J08_001595, B9J08_002136, CJI97_003477, CJI97_001748, B9J08_004624, CJI97_000414, B9J08_001048, B9J08_000791, CJI97_003973, B9J08_004622, CJI97_005491, CJI97_002450, CJI97_002447, B9J08_002169, CJI97_002115, B9J08_003563, CJI97_004569, CJI97_002225, B9J08_000095, CJI97_002355, B9J08_002687, CJI97_002124, CJI97_003003,
B9J08_004978, CJI97_004638, CJI97_002542, B9J08_004731, CJI97_001237, B9J08_003579, CJI97_004418, CJI97_005107, CJI97_004833, CJI97_001317, CJI97_002702, CJI97_000795, CJI97_001809, CJI97_001741, CJI97_003833, B9J08_002448, CJI97_000382, UME6, B9J08_002602, CJI97_003595, UPC2, B9J08_004331, CJI97_003528, B9J08_001414, CJI97_000586,
CJI97_002581, CJI97_000557, B9J08_002821, MRR1, CJI97_001109, CJI97_000363, CJI97_003004, B9J08_003767, CJI97_003936, B9J08_002924, CJI97_000283, CJI97_000604, CJI97_000629, CJI97_004828, CJI97_003344, CJI97_003963, CJI97_000184, CJI97_004633, B9J08_003319, CJI97_002947, B9J08_002627, CJI97_000341, B9J08_002853, CJI97_005061, CJI97_003049,
B9J08_000194, B9J08_003227, B9J08_001763, CJI97_001936, B9J08_003269, CJI97_003521, CJI97_001172, B9J08_002576, B9J08_000716, B9J08_000451, B9J08_000820, CJI97_003377, B9J08_002710, CJI97_002656, CJI97_002848, B9J08_001693, B9J08_002787, B9J08_001285, B9J08_002978, B9J08_001653, CJI97_002739, CJI97_000100, CJI97_000770, B9J08_001786, B9J08_001171,
CJI97_005321, B9J08_004883, B9J08_003498, CJI97_002238, B9J08_001569, CJI97_000252, B9J08_004421, B9J08_002488, B9J08_003585, CJI97_003786, CJI97_005192, CJI97_001612, CJI97_002824, CJI97_005565, CJI97_004416, CJI97_001190, B9J08_003772, CJI97_001598, CJI97_001690, CJI97_003572, CJI97_003844, CJI97_003949, CJI97_005492, CJI97_005412, B9J08_004554,
B9J08_000939, CJI97_003826, B9J08_000741, CJI97_005578, CJI97_001374, CJI97_003839, CJI97_003302, CJI97_002763, CJI97_003510, B9J08_004458, B9J08_003989, B9J08_002930, B9J08_003454, CJI97_001788, B9J08_002637, B9J08_003807, CJI97_000711, CJI97_003342, CJI97_002297, CJI97_004034, B9J08_004277, CJI97_003132, B9J08_003752, B9J08_001004, CJI97_003583,
CJI97_002727, B9J08_002190, CJI97_002690, CJI97_004311, CJI97_002998, CJI97_000594, CJI97_001867, B9J08_005317, CJI97_001585, B9J08_002647, CJI97_002176, B9J08_002106, B9J08_001946, B9J08_000251, B9J08_001787, CJI97_003271, CJI97_000126, CJI97_002019, CJI97_002726, CJI97_004852, CJI97_005239, CJI97_000766, CJI97_004632, CJI97_002802, B9J08_001355,
CJI97_004276, CJI97_005568, CJI97_004876, CJI97_003652, CJI97_004768, CJI97_002215, CJI97_002069, B9J08_001232, B9J08_002184, CJI97_005713, B9J08_003301, CJI97_005362, B9J08_004619, CJI97_005712, CJI97_001914, B9J08_000341, CJI97_002248, B9J08_003864, B9J08_001539

Identifier: GO:0008270
Synonyms: zinc binding; Zn binding
Parent terms: is a transition metal ion binding
